Organism: Drosophila melanogaster
Source: FlyBase gene groups

Members (1):
- Hmt-1 (Heavy metal tolerance factor 1)

Gene group: Abcb atp-binding cassette transporter hmt-1 subfamily - half transporters (ABCB-HTH)
Identifier: FBgg0001968
Parent terms: subgroup of Abcb atp-binding cassette transporter subfamily (ABCB)
